Abnormal cortical bone morphology
Homo sapiens, Human Phenotype Ontology gene annotations

An abnormality of compact bone (also known as cortical bone), which forms the dense surface of bones.

Identifier: HP:0003103
Synonyms: Abnormal compact bone morphology; Abnormality of cortical bone
Parent terms: is a Abnormal bone structure
Child terms with annotated genes: Thin bony cortex (24); Cortical sclerosis (5); Cortical irregularity (2); Pseudo-fractures (2); Thickened cortex of bones (15)

Genes with this phenotype in their diseases (49):
- ASPM (assembly factor for spindle microtubules): Autosomal recessive primary microcephaly (ORPHA:2512, frequent)
- KIF14 (kinesin family member 14): Autosomal recessive primary microcephaly (ORPHA:2512, frequent)
- KNL1 (kinetochore scaffold 1): Autosomal recessive primary microcephaly (ORPHA:2512, frequent)
- TRAPPC14 (trafficking protein particle complex subunit 14): Autosomal recessive primary microcephaly (ORPHA:2512, frequent)
- PDCD6IP (programmed cell death 6 interacting protein): Autosomal recessive primary microcephaly (ORPHA:2512, frequent)
- ANKLE2 (ankyrin repeat and LEM domain containing 2): Autosomal recessive primary microcephaly (ORPHA:2512, frequent)
- MCM7 (minichromosome maintenance complex component 7): Autosomal recessive primary microcephaly (ORPHA:2512, frequent)
- NSDHL (NAD(P) dependent 3-beta-hydroxysteroid dehydrogenase NSDHL): CK syndrome (OMIM:300831)
- RETREG1 (reticulophagy regulator 1): Hereditary sensory and autonomic neuropathy type 2 (ORPHA:970, very frequent)
- STIL (STIL centriolar assembly protein): Autosomal recessive primary microcephaly (ORPHA:2512, frequent)
- TRAPPC10 (trafficking protein particle complex subunit 10): Autosomal recessive primary microcephaly (ORPHA:2512, frequent)
- CDK6 (cyclin dependent kinase 6): Autosomal recessive primary microcephaly (ORPHA:2512, frequent)
- LRP4 (LDL receptor related protein 4): Sclerosteosis (ORPHA:3152, very frequent)
- HPGD (15-hydroxyprostaglandin dehydrogenase): Pachydermoperiostosis (ORPHA:2796, very frequent); Cranio-osteoarthropathy (ORPHA:1525, very frequent)
- CEP135 (centrosomal protein 135): Autosomal recessive primary microcephaly (ORPHA:2512, frequent)
- CIT (citron rho-interacting serine/threonine kinase): Autosomal recessive primary microcephaly (ORPHA:2512, frequent)
- CENPE (centromere protein E): Autosomal recessive primary microcephaly (ORPHA:2512, frequent)
- PEX19 (peroxisomal biogenesis factor 19): peroxisome biogenesis disorder 12A (Zellweger) (OMIM:614886)
- NCAPD3 (non-SMC condensin II complex subunit D3): Autosomal recessive primary microcephaly (ORPHA:2512, frequent)
- GLE1 (GLE1 RNA export mediator): Lethal congenital contracture syndrome type 1 (ORPHA:1486, frequent)
- WNK1 (WNK lysine deficient protein kinase 1): Hereditary sensory and autonomic neuropathy type 2 (ORPHA:970, very frequent)
- AGA (aspartylglucosaminidase): Aspartylglucosaminuria (ORPHA:93, frequent)
- SASS6 (SAS-6 centriolar assembly protein): Autosomal recessive primary microcephaly (ORPHA:2512, frequent)
- LIFR (LIF receptor subunit alpha): Stüve-Wiedemann syndrome (ORPHA:3206, very frequent)
- PYCR2 (pyrroline-5-carboxylate reductase 2): Autosomal recessive primary microcephaly (ORPHA:2512, frequent)
- SLCO2A1 (solute carrier organic anion transporter family member 2A1): Pachydermoperiostosis (ORPHA:2796, very frequent)
- PTDSS1 (phosphatidylserine synthase 1): Lenz-Majewski hyperostotic dysplasia (ORPHA:2658, very frequent)
- KIF1A (kinesin family member 1A): Hereditary sensory and autonomic neuropathy type 2 (ORPHA:970, very frequent)
- WDR62 (WD repeat domain 62): Autosomal recessive primary microcephaly (ORPHA:2512, frequent)
- FLNA (filamin A): Melnick-Needles syndrome (ORPHA:2484, very frequent)
- SOST (sclerostin): Sclerosteosis (ORPHA:3152, very frequent); Hyperostosis corticalis generalisata (ORPHA:3416, very frequent)
- LEMD3 (LEM domain containing 3): Melorheostosis with osteopoikilosis (ORPHA:1879, very frequent)
- CPAP (centrosome assembly and centriole elongation protein): Autosomal recessive primary microcephaly (ORPHA:2512, frequent)
- SCN9A (sodium voltage-gated channel alpha subunit 9): Hereditary sensory and autonomic neuropathy type 2 (ORPHA:970, very frequent)
- CEP152 (centrosomal protein 152): Autosomal recessive primary microcephaly (ORPHA:2512, frequent)
- METTL5 (methyltransferase 5, N6-adenosine): Autosomal recessive primary microcephaly (ORPHA:2512, frequent)
- MFSD2A (MFSD2 lysolipid transporter A, lysophospholipid): Autosomal recessive primary microcephaly (ORPHA:2512, frequent)
- LRP5 (LDL receptor related protein 5): Endosteal hyperostosis, Worth type (ORPHA:2790, very frequent); Hyperostosis corticalis generalisata (ORPHA:3416, very frequent)
- TBXAS1 (thromboxane A synthase 1): Ghosal hematodiaphyseal dysplasia (ORPHA:1802, very frequent)
- SARS1 (seryl-tRNA synthetase 1): Autosomal recessive primary microcephaly (ORPHA:2512, frequent)
- TAF13 (TATA-box binding protein associated factor 13): Autosomal recessive primary microcephaly (ORPHA:2512, frequent)
- WARS1 (tryptophanyl-tRNA synthetase 1): Autosomal recessive primary microcephaly (ORPHA:2512, frequent)
- PHC1 (polyhomeotic homolog 1): Autosomal recessive primary microcephaly (ORPHA:2512, frequent)
- NUP37 (nucleoporin 37): Autosomal recessive primary microcephaly (ORPHA:2512, frequent)
- TRPV4 (transient receptor potential cation channel subfamily V member 4): Metatropic dysplasia (ORPHA:2635, very frequent)
- CDK5RAP2 (CDK5 regulatory subunit associated protein 2): Autosomal recessive primary microcephaly (ORPHA:2512, frequent)
- COPB2 (coat protein complex I subunit beta 2): Autosomal recessive primary microcephaly (ORPHA:2512, frequent)
- MCPH1 (microcephalin 1): Autosomal recessive primary microcephaly (ORPHA:2512, frequent)
- GJA1 (gap junction protein alpha 1): Oculodentodigital dysplasia (ORPHA:2710, frequent)

Further genes annotated to more specific terms (42):
ADAMTS10 AKT1 ANKH ANO5 AXIN1 CCDC134 CLCN5 CLCN7 COL1A1 CYP27B1 CYP2R1 DMP1 ENPP1 FAM111A FARSB FBN1 GLB1 MAN2B1 MMP2 NF1 PIGA PLEKHM1 PRKG2 PTBP1 PTH1R
SERPINH1 SETBP1 SFRP4 SH3PXD2B SLC34A3 SLC4A2 SMS TBCE TCIRG1 TENT5A TGFB1 TMEM38B TMEM53 TNFRSF11A TRIM37 VDR XYLT2
